Set: Triacylglyceride Synthesis(Homo sapiens)
Species: Homo sapiens
Database: Harmonizome dataset WikiPathways Pathways 2014
Link: http://www.wikipathways.org/instance/WP325_r71223
Set type: pathway

Genes (24):
- AGPAT1 (1-acylglycerol-3-phosphate O-acyltransferase 1)
- AGPAT2 (1-acylglycerol-3-phosphate O-acyltransferase 2)
- AGPAT3 (1-acylglycerol-3-phosphate O-acyltransferase 3)
- AGPAT4 (1-acylglycerol-3-phosphate O-acyltransferase 4)
- AGPAT5 (1-acylglycerol-3-phosphate O-acyltransferase 5)
- AGPS (alkylglycerone phosphate synthase)
- DGAT1 (diacylglycerol O-acyltransferase 1)
- DGAT2 (diacylglycerol O-acyltransferase 2)
- GK (glycerol kinase)
- GK2 (glycerol kinase 2)
- GNPAT (glyceronephosphate O-acyltransferase)
- GPAM (glycerol-3-phosphate acyltransferase, mitochondrial)
- GPD1 (glycerol-3-phosphate dehydrogenase 1)
- LIPC (lipase C, hepatic type)
- LIPE (lipase E, hormone sensitive type)
- LIPF (lipase F, gastric type)
- LPL (lipoprotein lipase)
- MOGAT1 (monoacylglycerol O-acyltransferase 1)
- MOGAT2 (monoacylglycerol O-acyltransferase 2)
- MOGAT3 (monoacylglycerol O-acyltransferase 3)
- PLPP1 (phospholipid phosphatase 1)
- PLPP2 (phospholipid phosphatase 2)
- PLPP3 (phospholipid phosphatase 3)
- PNPLA2 (patatin like domain 2, triacylglycerol lipase)
